Organism: Danio rerio
Source: Alliance of Genome Resources disease annotations
Evidence codes: IEA electronic annotation

Associated genes (1):
- chn1 (chimerin 1): implicated via orthology, IEA based on CHN1 (Hsa)

Disease: Duane retraction syndrome 2
A Duane retraction syndrome that has material basis in heterozygous mutation in the CHN1 gene on chromosome 2q31.
Identifier: DOID:0061028
Synonyms: CHN1-RELATED CONDITION; Duane retraction syndrome type 2; Duane syndrome type 2; DURS2
Parent terms: is a autosomal dominant disease; is a Duane retraction syndrome
